Gene set: PMC7857731-elife-63093-supp5.xlsx-ECMdegs-pB-MITF-FLAGvs pB-FLAG-Unnamed 3 MITF
Species: Homo sapiens
Database: Enrichr library Rummagene transcription factors
Study: PMC7857731
Set type: gene sets mined from supplementary tables of open-access papers
Resource: https://rummagene.com/

Genes (211):
FN1, A2M, AGRN, VCAN, FBLN1, MMP14, PCDHB16, CLDN23, PCDHGA11, PCDHB10, SERPINH1, PKD1, MMP15, CHST3, MMP8, LAMB2, B3GNT7, PCDHA9, FGFRL1, PCDHB8, ERO1B, TGFBI, COL12A1, PXYLP1, PCDHB12,
KLF4, SDK2, LAMC3, CDH24, LRP1, B3GAT1, MMP2, EGFLAM, CX3CL1, CHST1, COL27A1, HAPLN1, PCDHA5, ITGA9, CYP1B1, COL9A3, NLGN1, FOXC1, GALNT5, ANGPT1, ADAM12, KDR, CHST5, PHLDB1, LAMA3,
DDR2, PLXNB2, COL18A1, PCDHA4, COL19A1, PLXNB3, EXT2, FLOT1, PTPN23, SPARC, FAT3, RECK, PCDHB6, COL4A2, LOXL2, PCDHB11, ADAMTS20, CLASP2, ITGB6, CSGALNACT1, SDC3, MMP16, COL9A2, PCDHB15, COL2A1,
ITGB3, XYLT1, HS6ST2, CTSS, PCDHB5, GPC6, SOX9, ITGAV, PCDHGC3, PCDHGC4, COL9A1, DAG1, FURIN, FBN1, ST3GAL4, THSD4, HAS3, ITGA4, ANTXR1, SMAD3, GPC1, SDC2, CEMIP, FLRT3, MPV17,
CHST11, MYO1E, LAMB1, PCDHA2, SDC1, DCHS1, NECTIN3, AMIGO2, CDH13, FXYD5, PCDHB2, COL16A1, TNC, CELSR1, LAMA4, LOXL3, COL4A4, HTRA1, NFKB1, CDH19, ADAM15, HSPG2, PCDHA7, PCDHB7, FSCN1,
PCDHGA7, WT1, CHSY1, COL7A1, PCDH18, CHST7, MELTF, ADAM19, HS3ST1, PCDHB9, PCDHA6, ADGRL1, ITGA10, CHST2, CHST14, GCNT2, PDGFRA, KIRREL3, FAT1, MATN3, P3H4, TIMP1, AMIGO1, COL4A1, MFAP2,
ACVR1, PCDHB13, CADM1, PCDHGA2, CDH2, IL1RAPL1, PCDHGA1, ITGB5, MPZ, TIMP2, LAMC1, EGF, NOTCH1, NECTIN2, ACAN, ITGA6, ITGA3, PCDHA10, PCDHGB1, FAP, CLASP1, ITGB8, CELSR2, CLSTN1, PCDHA3,
CD44, COL5A2, PCDHGB5, PCDHGA10, CD200, SH3PXD2A, PCDH7, FGF2, PLOD3, DAB1, SCUBE3, COL4A5, TENM3, TENM4, COL8A1, NID1, CSPG4, PCDHGA12, CADM3, CHST6, CHSY3, FLRT2, GLCE, SCARF2, PCDHA11,
BCL3, CADM4, DDR1, ITGA1, PCDHA8, PCDHB14, KIFAP3, B4GALT6, VWA1, ADAMTS3, PCDHA1
